# Basophils, Blood

Organism: Mus musculus
Source: singleCellBase
Tissue: Blood

Markers, PMID 29588278 (2):
Mcpt8, Prss34

Markers, PMID 30283141 (3):
- Ccl3 (C-C motif chemokine ligand 3)
- Fcer1a (Fc receptor, IgE, high affinity I, alpha polypeptide)
- Mcpt8 (mast cell protease 8)

Papers: A single cell hematopoietic landscape resolves eight lineage trajectories and defects in Kit mutant Mouse | Single-cell transcriptomics of 20 Mouse organs creates a Tabula Muris
